# Hepatitis B

Organism: Homo sapiens
Source: DisGeNET, all sources
Class: Disease or Syndrome

Score 0.3 or more (32):
IFNA1, IFNA2, IFNB1, IFNG, SLC10A1, MIR122, HP, IFNAR2, MIR192, IL10RB, IFNGR1, MIRLET7C, MIR204, MIR100, MIR148A, MIR193B, CYP2A6, LOX, LOXL2, MIR125B2, MIR190A, MIR194-2, MIR28, MIR99A, MIR378A,
MIR455, MIR885, MIR365A, MIR365B, MIR1468, MIR378I, MIR6881

Score 0.1 to 0.3 (101):
- HLA-A (major histocompatibility complex, class I, A)
- HLA-DPA1 (major histocompatibility complex, class II, DP alpha 1)
- HLA-DPB1 (major histocompatibility complex, class II, DP beta 1)
- HLA-B (major histocompatibility complex, class I, B)
- KIF1B (kinesin family member 1B)
- ALDH2 (aldehyde dehydrogenase 2 family member)
- HLA-DQB1 (major histocompatibility complex, class II, DQ beta 1)
- UBE2L3 (ubiquitin conjugating enzyme E2 L3)
- PNPLA3 (patatin like domain 3, 1-acylglycerol-3-phosphate O-acyltransferase)
- HLA-DQB2 (major histocompatibility complex, class II, DQ beta 2)
- DLC1 (DLC1 Rho GTPase activating protein)
- GGT1 (gamma-glutamyltransferase 1)
- TAP2 (transporter 2, ATP binding cassette subfamily B member)
- HLA-DOB (major histocompatibility complex, class II, DO beta)
- HLA-DQA2 (major histocompatibility complex, class II, DQ alpha 2)
- TCF19 (transcription factor 19)
- TRIM31 (tripartite motif containing 31)
- CCHCR1 (coiled-coil alpha-helical rod protein 1)
- AFP (alpha fetoprotein)
- ALB (albumin)
- DDR1 (discoidin domain receptor tyrosine kinase 1)
- CDKN1A (cyclin dependent kinase inhibitor 1A)
- CDKN2A (cyclin dependent kinase inhibitor 2A)
- CDSN (corneodesmosin)
- CHRNE (cholinergic receptor nicotinic epsilon subunit)
- CCR5 (C-C motif chemokine receptor 5)
- CTLA4 (cytotoxic T-lymphocyte associated protein 4)
- CTNNB1 (catenin beta 1)
- CYP21A2 (cytochrome P450 family 21 subfamily A member 2)
- ERG (ETS transcription factor ERG)
- FBL (fibrillarin rRNA 2'-O-methyltransferase)
- F2 (coagulation factor II, thrombin)
- GABRG3 (gamma-aminobutyric acid type A receptor subunit gamma3)
- GCKR (glucokinase regulator)
- GP1BA (glycoprotein Ib platelet subunit alpha)
- GPT (glutamic--pyruvic transaminase)
- HLA-DPB2 (major histocompatibility complex, class II, DP beta 2 (pseudogene))
- HLA-DQB3 (major histocompatibility complex, class II, DQ beta 3)
- HLA-DRA (major histocompatibility complex, class II, DR alpha)
- HLA-DRB1 (major histocompatibility complex, class II, DR beta 1)
- HLA-DRB9 (major histocompatibility complex, class II, DR beta 9 (pseudogene))
- HNF4A (hepatocyte nuclear factor 4 alpha)
- HSPG2 (heparan sulfate proteoglycan 2)
- IFNA13 (interferon alpha 13)
- IFNAR1 (interferon alpha and beta receptor subunit 1)
- IGF2 (insulin like growth factor 2)
- IL1B (interleukin 1 beta)
- IL2 (interleukin 2)
- IL4 (interleukin 4)
- IL6 (interleukin 6)
- IL10 (interleukin 10)
- IL17A (interleukin 17A)
- IL18 (interleukin 18)
- CXCL10 (C-X-C motif chemokine ligand 10)
- ITPR3 (inositol 1,4,5-trisphosphate receptor type 3)
- MBL2 (mannose binding lectin 2)
- MICD (MHC class I polypeptide-related sequence D (pseudogene))
- PAEP (progestagen associated endometrial protein)
- PDCD1 (programmed cell death 1)
- CDK14 (cyclin dependent kinase 14)
- RING1 (ring finger protein 1)
- BRD2 (bromodomain containing 2)
- RPL32P1 (ribosomal protein L32 pseudogene 1)
- ATXN2 (ataxin 2)
- TERT (telomerase reverse transcriptase)
- TGFB1 (transforming growth factor beta 1)
- THPO (thrombopoietin)
- TLR2 (toll like receptor 2)
- TLR3 (toll like receptor 3)
- TLR4 (toll like receptor 4)
- TNF (tumor necrosis factor)
- TP53 (tumor protein p53)
- VTN (vitronectin)
- HSD17B8 (hydroxysteroid 17-beta dehydrogenase 8)
- BRAP (BRCA1 associated protein)
- APOBEC3B (apolipoprotein B mRNA editing enzyme catalytic subunit 3B)
- SH2B3 (SH2B adaptor protein 3)
- HBS1L (HBS1 like translational GTPase)
- EHMT2 (euchromatic histone lysine methyltransferase 2)
- SLC17A5 (solute carrier family 17 member 5)
- CD274 (CD274 molecule)
- IL22 (interleukin 22)
- TLR7 (toll like receptor 7)
- RBFOX1 (RNA binding fox-1 homolog 1)
- IL21 (interleukin 21)
- GPSM3 (G protein signaling modulator 3)
- ERVK-6 (endogenous retrovirus group K member 6, envelope)
- HAVCR2 (hepatitis A virus cellular receptor 2)
- KRT88P (keratin 88, pseudogene)
- RBM45 (RNA binding motif protein 45)
- ZNF285BP (zinc finger protein 285B, pseudogene)
- YDJC (YdjC chitooligosaccharide deacetylase homolog)
- HLA-DPA3 (major histocompatibility complex, class II, DP alpha 3 (pseudogene))
- IFNL3 (interferon lambda 3)
- SFTA2 (surfactant associated 2)
- COL11A2P1 (collagen type XI alpha 2 pseudogene 1)
- GGNBP1 (gametogenetin binding protein 1 (pseudogene))
- HLA-DPA2 (major histocompatibility complex, class II, DP alpha 2 (pseudogene))
- LINC02571 (long independently transcribed non-coding RNA 2571)
- EHMT2-AS1 (EHMT2 and SLC44A4 antisense RNA 1)
- ERVK-32 (endogenous retrovirus group K member 32, envelope)

Score below 0.1, mostly text-mined (1315):
APOB, OPN1SW, STAT3, STAT4, HNF1A, VDR, SMC5, TLR9, APOBEC3G, AR, MS4A1, ESR1, HFE, HSPA5, CXCL8, PTGS2, KRT20, SLCO6A1, GSTK1, LINC01194, HIF1A, HMGB1, MDM2, PPARG, PTEN,
LAMTOR5, HPGDS, SLC26A5, LOC110806263, ABO, FAS, FASLG, BCL2, EGF, GPC3, HLA-C, IL1A, ISG20, MECP2, MX1, PLAAT4, SPP1, TNFSF10, SOCS3, RECQL4, SIRT1, GOLM1, ENOSF1, MICA, ERVW-4,
H3P10, APOE, DDB1, DNA2, GSTP1, KIR3DL1, LGALS3BP, LTA, MMP9, NOTCH1, PIK3CA, PIN1, CCL5, SKP2, TGFA, VEGFA, ABCB6, CHP1, KLRK1, BRD4, IL37, FOXP3, IL23A, SLC12A9, AICDA,
IL33, IL27, MIR125A, MIR146A, KLRC4-KLRK1, PARP1, AKT1, APOC3, CCND1, C4BPA, CAV1, CCNA2, CD9, CD40, CDKN2B, CREB1, CTAA1, CCN2, ACE, EGFR, FLNB, MTOR, GEM, GSTM1, HLA-DQA1,
HLA-G, HMOX1, HSPD1, IL1RN, KIR2DL3, LNPEP, MRC1, MYD88, PRKN, SERPINB6, PIK3CB, PIK3CD, PIK3CG, MAPK1, MAPK8, PRNP, SERPINB3, CCL2, SRY, TRBV20OR9-2, PRDX2, TSC1, TSC2, XRCC1, KMT2D,
CDR3, SOCS1, HACD1, ATG5, KMT2B, CAP1, SORBS1, PDLIM5, TMED2, TPPP, ARC, ICOS, IL17D, ZC3HAV1, CARD14, MUL1, GPT2, IL17F, NRSN1, CBLL2, VWCE, IFNL1, MIR21, MIR29A, H3P19,
ACTB, AGT, APOA1, BCHE, PRDM1, CXCR5, CD28, CDA, CEACAM5, MAPK14, CSF2, CST3, CYP2C19, CYP2E1, E2F1, EPAS1, ERBB2, FN1, GLB1, GSTM2, GZMB, HLA-DOA, HLA-E, HSF4, HSPA4,
ICAM1, IGFBP7, IL2RA, IL12A, IL12B, ITIH4, JUN, KLRC1, KRT18, KRT19, LGALS9, MMP3, MOV10, MT-CO2, MTHFR, NCAM1, OCA2, PLK1, PML, PPARA, PRKAA1, MAPK3, RAF1, RXRA, S100A9,
SERPINB4, CCL4, SPINK1, TNFAIP3, YY1, USO1, URI1, MTA1, XPR1, AIM2, NXF1, CXCL13, FGL2, PPARGC1A, SUB1, RASSF1, SEC14L2, RIGI, AGO2, ERVW-1, UGT1A7, AKR1B10, PELI1, SALL4, MAVS,
ROBO3, SMYD3, MTDH, PRDM6, NLRP3, IL34, IL23R, BTLA, MIR130A, MIR141, MIR149, MIR210, MIR22, MIR499A, ERVK-20, ERVK-11, MTCO2P12, ABCA4, ADAR, ADH1B, AGRP, ALOX5, ANXA5, APC, ATM,
BCL6, BST2, C3, CALCR, CALR, CASP3, CAT, RUNX3, CCND2, CCNE1, CD1D, CD14, CD44, CD58, CD59, CDK1, CDKN2C, CEBPA, CISH, CPD, CR1, CRK, CRP, DDB2, DDX3X,
DDX5, DHX15, DMBT1, DNMT1, SLC26A3, ATN1, EIF5, ETS2, PTK2B, FASN, FCN2, FOXM1, FLNA, G6PD, GLI1, GNA12, GSK3B, GSTT1, HDAC1, HOXD13, HPN, HSPA8, DNAJB1, IFI16, IFN1@,
IGF1, IL13, INSRR, ITGAL, KIR2DS1, KIR3DL2, KIR3DS1, KIT, KRAS, KRT8, LAG3, LASP1, LEP, EPCAM, SMAD4, CIITA, MIF, KMT2A, MMP2, MMP14, MT-CO3, MTTP, MYC, NFKB1, NFKBIA,
OAS1, OGG1, SERPINE1, PLA2G2A, PLAU, PPIA, EIF2AK2, PSMB6, REG1A, S100A4, SATB1, CCL3L1, CCL22, SELE, SET, SFRP1, SFRP5, SIAH1, SLC25A1, SMARCA1, SMARCE1, SNAI1, SRC, SREBF1, SRPK1,
TRIM21, SSB, STAT1, TAP1, TLR5, HSP90B1, TNFSF4, TNFRSF4, UGT1A, WNT5A, XPO1, XRCC3, ZMYM2, MANF, AIMP2, AXIN1, NR0B2, RIPK1, TNFSF9, TNFRSF6B, IL18R1, CFLAR, HDAC3, PROM1, PER2,
ARTN, IL32, GRAP2, ISG15, PPIP5K1, DEPDC5, HDAC9, SETD1A, FARP2, EBI3, PSME3, KLRG1, ABCC4, IFITM3, PRMT5, BATF, MRPL28, GNLY, AHSA1, TNFSF13B, WDHD1, SIRT2, SUZ12, RNF19A, POLDIP2,
FGF21, DLL1, SETD2, NXT1, IL21R, MBL3P, PLCE1, TLR8, ISYNA1, RTEL1, TM6SF2, LAPTM4B, URGCP, SEMA6A, HAMP, GAS5, TIPE2, TREML2, POLR1HASP, BEX2, CTHRC1, APOA5, IFNLR1, ARID2, APOBEC3A,
APOBEC3F, RBM24, MIR7-3HG, STING1, MIR106B, MIR126, MIR132, MIR143, MIR145, MIR152, MIR18A, MIR223, MIR224, MIR27A, MIR29C, MIR34B, MIR17HG, MIR338, GGTLC5P, GGTLC3, POTEF, GGT2P, DNLZ, GGTLC4P, CD24,
MIR1231, LINC01672, ERVK-9, IFNL4, TP53COR1, ERVK-19, MCS+9.7, H3P9, NAT1, NAT2, ABL1, ABL2, ACACA, ACP3, ADA, PLIN2, AP1G1, AFM, JAG1, AHR, ABCD1, ALDH1A1, ALDH3A2, ALK, AMBP,
ANGPT2, ANPEP, ANXA1, ANXA2, ANXA13, APCS, XIAP, BIRC5, APOA2, APOC4, APRT, ABCC6, RHOA, ARR3, ARRB1, ARSA, ASL, ASS1, ATF3, RERE, ATP1B3, ATP6V1E1, BCKDHB, BCL3, BGLAP,
CEACAM1, BMI1, BSG, BTD, CA12, CALD1, CAPN2, CASP8, CASP10, CASR, CBFB, CCK, CCNG1, CD247, CD19, CD80, CD34, ENTPD1, CDC6, CDC42, CDH1, CDH17, CDK4, CDKN1B, CDO1,
CDX1, CENPA, CFL1, CHI3L1, CHKA, CHUK, CLTC, CNR1, COL3A1, COX8A, CP, CPOX, CREBBP, CRHBP, CRHR2, CRYZ, VCAN, CXADR, CYBB, CYP1A2, CYP2B6, CYP3A4, CYP17A1, CYP27B1, DHX9,
DEFB4A, DES, DIO3, DKC1, DNASE1, DYNC1H1, DNM2, DNMT3A, DPT, DTX1, EGR2, EGR3, EPHA2, EIF4E, EIF4EBP1, EIF4G2, ELANE, ELAVL2, ELAVL1, ELK1, ELK4, ENO1, EPHA1, EPHA3, EPHB2,
EPHB6, EPHX1, ERBB3, ERBB4, ERCC2, ERN1, EXT1, EZH2, F11, FABP1, FAH, FCER1A, FCGR3A, FCGR3B, FDX1, FEN1, FGF2, FGF4, FGFR4, FHL1, FLT4, FOS, FOSB, NR5A2, FTL,
FYB1, GABPA, GAPDH, GATA2, GATA3, GBA1, GC, GCHFR, GFAP, GFER, GFPT1, CBLIF, GPI, CXCR3, UTS2R, GRN, GRIN2A, NR3C1, PDIA3, GTF2B, GTF2H1, GUSB, GYPA, GYPB, GYPE,
GYS2, H2AX, HBB, HBE1, SERPIND1, HDAC2, HINT1, HIVEP2, HK2, HLA-DMA, HLF, HLA-F, MR1, HMMR, NR4A1, HOXA10, HOXA13, HRC, PRMT1, HSPA1B, HSP90AA1, IFI27, SP110, IFIT1, IFNA5,
IFNA6, IFNGR2, IGF1R, IGF2R, IGFBP1, IGHA1, IGHG3, IL4R, IL6R, IL6ST, IL7R, CXCR1, IL9, IL10RA, IL15, IL16, TNFRSF9, INS, INPPL1, INSR, ITGA6, IRF1, IRF3, ITGA1, ITGA5,
ITGAV, ITGAX, EIF6, ITK, IVL, JAK1, JUNB, JUND, CD82, KCNA5, KIF2A, KIR2DL2, KLK2, KLRB1, KLRD1, KRT14, KRT35, LAMP1, STMN1, LCN2, LDLR, LEPR, LGALS3, LGALS4, LIPA,
LMNA, LTB, LTBR, LTK, LY75, SH2D1A, SMAD3, MAFG, MAGEA3, MAT2A, MBP, MCC, MET, MFAP1, MGAT3, MIA2, MGMT, CXCL9, MKI67, FOXO4, MMP1, MMP8, MNAT1, MPI, MSR1,
MSRA, MTRR, MVK, NBN, NDUFB2, NEDD4, NFATC1, NFE2L2, NME1, NOTCH4, NPC1, NPM1, NPR2, NRF1, NUCB1, NUP88, OAS3, SIX6, ORM1, PEBP1, FURIN, PRDX1, PAK1, REG3A, PCNA,
PCYT1A, PDE4A, POLA1, PGF, ABCB1, ABCB4, SLC25A3, SERPINA1, SERPINE2, PIGR, PIN4, PLSCR1, PMS2, POMC, PON1, POU2F1, PPP1R1A, PPP2CA, PTPA, SRGN, PRKAA2, PRKAB1, PRKAR1A, PRKCSH, PRKDC,
PROX1, KLK10, PSAP, PSMA1, PSMA3, PSMA7, PSMB8, PSMD8, PSMD9, PSMD10, PTH, PTK2, PTN, PTPN3, PTPN6, PTPN12, PTPRC, PTPRH, RAB5A, RAB5B, RAC1, RAD51, RAD52, RAG1, RAG2,
RAP1A, OPN1LW, RELA, RFX1, RHEB, RNASE1, RNASE3, SNORA73A, RORA, RPS6KB1, RPS15A, RPS19, CLIP1, S100A6, SALL1, TSPAN31, CCL8, CCL13, CCL14, SDC2, SFRP2, SRSF3, SRSF4, SHBG, SHMT2,
SKIC2, SLA, SLC5A5, SLC6A2, SLC6A8, SLC12A3, SLC22A1, SMARCC1, SIGLEC1, SNCA, SOAT1, SP1, UAP1, SPG7, SPINT1, SRPK2, SSRP1, ST14, AURKA, STK11, SUV39H1, SYK, SYT1, ADAM17, MAP3K7,
TAT, TBX1, TBP, TCF3, TDG, TMBIM6, TERF1, NR2F1, TFPI, TFRC, TGFB3, TGFBI, THBS1, THRA, TIA1, TIAM1, TKT, TNFAIP1, TNFRSF1A, TNFRSF1B, TNNI3, TOP2A, TP53BP2, TPP2, TRAF6,
TUFM, UBE2I, UCP1, SLC35A2, UNG, UQCRH, VBP1, VCP, VIM, VIPR1, VWF, CLIP2, WNT1, XBP1, XRCC4, XRCC5, ZFP36, TRIM25, DNALI1, CXCR4, RAB7A, MAFK, STAM, FOSL1, CUL5,
SLC14A2, NCOA3, TKTL1, FZD7, SPARCL1, CAVIN2, SMARCA5, IKBKG, LGR5, PLPP1, NCOA1, DYNLL1, EIF3A, EIF3H, BECN1, TNFSF14, TNFRSF10B, NRP1, SOCS2, KAT2B, CDK5R1, ASAP2, NR1I2, SPHK1, SQSTM1,
CCNA1, AP1M1, P4HA2, SELENBP1, AIP, PAPSS1, RGN, NMI, CCNE2, PDCD5, EXO1, MYOM2, IL33R, DCLK1, MTA2, MSC, AIMP1, CD163, TCEAL1, SNAP29, TMPRSS11D, NCR1, GSTO1, MAP4K4, HOMER1,
GAL3ST1, GDF15, EEF1E1, GOSR1, PTGES, CXCL14, CHD1L, CCL4L2, CLOCK, RBM39, CREB5, RUBCN, RAPGEF5, MTSS1, SPATA2, ZEB2, SETDB1, SEC24D, MFN2, HS3ST3B1, USP15, MVP, NR1I3, NR1H4, TANK,
SRA1, CHAF1A, TRAP1, BCAP31, NAMPT, ZNF197, TRIM13, EIF1, CDK2AP2, PAK4, TNIP1, AKR1A1, TRIM22, NDRG1, MIR9-1HG, KAT5, ZNRD2, UBD, HTATIP2, SLC35A1, KHDRBS1, DCTN6, EBP, DLL3, KDM5B,
PPP1R13L, HPSE, SMR3B, MRPS30, JTB, UTS2, PAPOLA, SPIN1, APOBEC2, PRSS21, PNRC1, ASCC3, COPS5, SLC38A3, GTF2A1L, STON1, TENT4A, DNAJB4, RPP14, PTP4A3, CHEK2, DCTN3, USP18, VSIG4, PHB2,
PDAP1, TUSC2, PUF60, ZHX2, MMRN1, ATF6, RAB18, DKK1, SPEN, TBC1D9, ZCCHC14, JMJD6, USP22, PPP1R13B, SIRT3, TARDBP, LILRA4, NUP62, LY96, KIF4A, GCA, BAMBI, PART1, SAMHD1, CNTNAP2,
PTPN22, AGO1, NSG1, FOXP1, CACYBP, CIDEB, UBE2S, POLL, APOBEC3C, IGHV1-3, LAMTOR2, KLF15, TBK1, GPSM2, HOOK2, IL19, TBX21, POLR1H, CD209, IL20, ASAP1, TMED5, TMED7, DCTN4, LEF1,
TNFRSF12A, ATRAID, POLK, SIRT7, TDP2, GDE1, SF3B6, GHRL, CD244, ATP8A2, RSF1, NANS, ANLN, CPVL, DLL4, UGT1A6, UGT1A1, MARCHF5, TET2, KCTD9, SWT1, CASZ1, PINX1, LAMTOR1, MED9,
GPATCH2, MTPAP, MSL2, INTS10, VPS53, FBXW7, MEG3, SAGE1, MAML3, GALNT10, UBE2Q1, TENM3, RCOR3, PAG1, USE1, APOM, MYDGF, BTNL2, RETN, EXOSC5, MEPE, PCBP4, MCOLN1, VANGL2, RAB22A,
KIDINS220, PCDH10, SFMBT2, HPSE2, IGAN1, CIDEC, GOLPH3, SMOC1, NOD2, XYLT2, IFIH1, PJA1, TENT4B, XPO4, CLEC7A, GORASP1, WNK1, MPPE1, CENPM, AHNAK, FTO, MBOAT7, VTCN1, STEAP4, LIN28A,
AGMAT, HDAC11, PDCD1LG2, CD276, MAP1LC3B, TRIM7, MED25, RAB33B, SOX7, SESN2, HDAC10, ING5, SARNP, DGAT2, CREB3L3, HDGFL2, PYROXD2, TRIM52, RIOX2, MFSD2A, ZNF382, ATOH8, TRIM5, PRMT9, ZNF479,
RSAD2, FOXP2, SFXN1, CYTOR, CDCA5, KCTD12, FCRL1, UHRF2, ANIB1, MORN4, CYP2R1, TPPP2, SCLT1, PPARGC1B, DBH-AS1, DOCK11, TRIM69, SLC38A6, TICAM1, PDIK1L, RNF187, GPBAR1, APOBEC3H, CLEC4C, DNAJB1P1,
PTCRA, SAMD9L, CADM2, TAC4, TINCR, HS6ST3, IFNL2, LYPD5, CTBP1-AS, WEE2-AS1, SCARA5, STON1-GTF2A1L, RAB7B, HLA-V, TICAM2, PCNAP1, CYCSP38, MALAT1, SNHG5, CCL4L1, LIN28B, VHLL, ST20, SH2D5, MIR101-1,
MIR101-2, MIR106A, MIR129-2, MIR137, MIR150, MIR155, MIR15B, MIR17, MIR185, MIR199A1, MIR199A2, MIR19A, MIR20A, MIR200A, MIR200C, MIR203A, MIR205, MIR212, MIR216A, MIR219A1, MIR221, MIR222, MIR30C1, MIR30C2, MIR30E,
MIR34A, MIR96, XRCC6P5, MIR302C, MIR340, PLF, MIR384, MIR449A, KIR2DP1, MIR323B, MIR181D, HYCC1, MHB, SNHG6, H3P16, WFDC21P, SCFV, CXADRP1, MIR545, SNORA26, MIR574, MIR602, MIR604, MIR92B, SNORD118,
KRT8P3, HULC, ACOD1, MIR802, MIR675, HOTAIR, MIR216B, MIR942, KIR2DS2, AD12, DEFB4B, MIR1275, MIR1270, MIR1271, MIR1236, TMED7-TICAM2, HOTTIP, MIR3065, MIR3613, GAS5-AS1, MEG9, LY75-CD302, ERVK-2, MIR4717, ERVK-12,
ERVK-22, H3P12, BANCR, APOBEC3A_B, LINC01149, MYMX, MIR6126, UPK3B, CST12P, LOC109286563, LOC110283621, H3P8, H3P23, H3P24, H3P31

UMLS: C0019163
